# primary pigmented nodular adrenocortical disease 1

Organism: Homo sapiens
Source: Rat Genome Database disease ontology annotations
Evidence codes: EXP inferred from experiment; IAGP association of genotype and phenotype

A primary pigmented nodular adrenocortical disease that has material basis in heterozygous mutation in the PRKAR1A gene on chromosome 17q24.2.

Genes annotated directly (2):
- GNAS (GNAS complex locus): IAGP from ClinVar PMID:11784876; IAGP from ClinVar PMID:2109828
- PRKAR1A (protein kinase cAMP-dependent type I regulatory subunit alpha): EXP from CTD; IAGP from ClinVar; IAGP from OMIM; 5 more

Identifier: DOID:0070546
Synonyms: adrenal Cushing syndrome, due to PPNAD1; Adrenocortical Nodular Dysplasia, Primary; Pigmented Micronodular Adrenocortical Disease, Primary, 1; PPNAD1
Parent terms: is a autosomal dominant disease; is a primary pigmented nodular adrenocortical disease
